impaired pancreas regeneration
Mus musculus, Mouse Genome Informatics, Mammalian Phenotype annotations of single-gene genotypes

decrease in the renewal, repair, and/or regrowth of pancreatic tissue following injury or disease

Identifier: MP:0005520
Synonyms: decreased pancreas regeneration; decreased pancreatic regeneration; impaired pancreatic regeneration; reduced pancreas regeneration; reduced pancreatic regeneration
Parent terms: is a abnormal pancreas regeneration

Genes whose perturbation gives this phenotype (1):
- Spink1 (serine peptidase inhibitor, Kazal type 1): Spink1<tm1Kymm>/Spink1<tm1Kymm> PMID:16083722
